Organism: Drosophila melanogaster
Source: Alliance of Genome Resources curated wild-type expression

Genes expressed here (10):
- RluA-1 (RluA pseudouridine synthase 1): (adult stage, in situ reporter) PMID:19799768
- brat (brain tumor): (wandering third instar larval stage, immunohistochemistry) PMID:22391052
- ct (cut): (wandering third instar larval stage, immunohistochemistry) PMID:22391052
- smid (smallminded): (adult stage, in situ reporter) PMID:19799768
- Rh6 (Rhodopsin 6): (third instar larval stage, in situ reporter) PMID:27705783
- dar1 (dendritic arbor reduction 1): (embryonic stage 13, immunohistochemistry) PMID:21368042
- ppk (pickpocket): (adult stage, in situ reporter) PMID:19799768; (larval stage, in situ reporter) PMID:22243747; 1 more
- TrpA1 (Transient receptor potential cation channel A1): (third instar larval stage, in situ reporter) PMID:27705783
- elav (embryonic lethal abnormal vision): (adult stage, in situ reporter) PMID:19799768
- kn (knot): (adult stage, in situ reporter) PMID:19799768; (embryonic stage 16, RNA in situ) PMID:18093520

Structure: abdominal dorsal multidendritic neuron ddaC
Larval ddaC neuron with its soma in an abdominal segment. It is remodeled into the adult ddaC neuron during metamorphosis (Shimono et al., 2009).
Identifier: FBbt:00002402
Parent terms: is a larval dorsal multidendritic neuron ddaC; is a abdominal dorsal multidendritic neuron
